Gene set: LINC00951
Species: Homo sapiens
Database: Enrichr library lncHUB lncRNA Co-Expression
Set type: genes whose expression correlates most with the named gene across public RNA-seq samples
Resource: https://amp.pharm.mssm.edu/lnchub/

Genes (100):
DUSP26 PRLHR TUB NDRG4 IRX4 ST8SIA3 TAGLN3 KCNQ2 BSCL2 SLC6A2 FAM163B TAFA3 CDH22 HTATSF1 FAM162B TMOD1 CELF6 PAK3 RUNDC3A NLRP1 MAPRE3 SLC29A4 SCN3B RAB3C CDK5R2
PRCD HNRNPUL2-BSCL2 CHGA CHST1 PIRT DRD2 CELF3 TSTD2 INSRR DBH CHRNA3 UNC80 BEGAIN NEUROD4 RET SYP CELF4 SHF YPEL4 CYB561 MARCHF11 ASIC2 PCSK1N PCBP3 TERF2IP
PHOX2A ARHGEF9 PHOX2B CPNE9 ZFR2 APLP1 RIPPLY2 ZFYVE27 CAMK2B ELAVL4 IGSF21 RGS7 HAND1 MAP6 BEX1 GATA2 MDGA1 MRAP2 INA FAIM2 CPLX2 JAKMIP1 ARVCF NTRK1 LIN7B
HAPLN4 DKK3 ZNF540 RALYL PPP2R5B TMEM179 SLC7A14 GALR1 UNC5A PROKR1 FAM163A TH CCDC181 REEP2 GRID1 DISP2 NAP1L5 SAMD11 ADGRA1 AMER3 NT5DC2 CACNA2D3 RIMBP2 CHRFAM7A LRFN2
